SUCNR1 (Homo sapiens): relations recorded in curated interaction databases

SUCNR1 interacts with LAMP2 (IntAct) [PMID 32814053]; MTCH2 (BioGRID) [PMID 26186194]; PRMT8 (BioGRID) [PMID 33961781]; SH3GLB1 (IntAct) [PMID 32814053]; TMEM14B (IntAct/BioGRID) [PMID 32296183].